microRNA set: triglyceride metabolic process
Species: Homo sapiens
Database: miEAA, miRPathDB GO Biological process mature

microRNAs (11):
- hsa-miR-5001-3p
- hsa-miR-126-3p
- hsa-miR-199a-5p
- hsa-miR-6738-3p
- hsa-miR-148b-3p
- hsa-miR-4727-5p
- hsa-miR-132-3p
- hsa-miR-138-5p
- hsa-miR-19a-3p
- hsa-miR-223-3p
- hsa-miR-155-5p
